Organism: Homo sapiens
Source: DisGeNET, all sources
Class: Congenital Abnormality

Score 0.3 or more (10):
PAFAH1B1 CTNNA2 NDE1 DCX TUBA1A TUBB2B DAG1 LAMB1 TMTC3 ARX

Score 0.1 to 0.3 (114):
- ZIC1 (Zic family zinc finger 1)
- CNTNAP2 (contactin associated protein 2)
- CRADD (CARD and death domain containing adaptor protein)
- ACTB (actin beta)
- ACTG1 (actin gamma 1)
- DYNC1H1 (dynein cytoplasmic 1 heavy chain 1)
- KIF2A (kinesin family member 2A)
- TUBG1 (tubulin gamma 1)
- VLDLR (very low density lipoprotein receptor)
- WDR62 (WD repeat domain 62)
- ATP6V1A (ATPase H+ transporting V1 subunit A)
- ATP6V1E1 (ATPase H+ transporting V1 subunit E1)
- ATR (ATR checkpoint kinase)
- CDK6 (cyclin dependent kinase 6)
- COL4A1 (collagen type IV alpha 1 chain)
- DHCR24 (24-dehydrocholesterol reductase)
- PHC1 (polyhomeotic homolog 1)
- ETFA (electron transfer flavoprotein subunit alpha)
- ETFB (electron transfer flavoprotein subunit beta)
- ETFDH (electron transfer flavoprotein dehydrogenase)
- FKTN (fukutin)
- FOXG1 (forkhead box G1)
- FLI1 (Fli-1 proto-oncogene, ETS transcription factor)
- GNAO1 (G protein subunit alpha o1)
- GPX4 (glutathione peroxidase 4)
- KCNA1 (potassium voltage-gated channel subfamily A member 1)
- LAMA2 (laminin subunit alpha 2)
- NEUROD2 (neuronal differentiation 2)
- NFIX (nuclear factor I X)
- PEX10 (peroxisomal biogenesis factor 10)
- PIK3R2 (phosphoinositide-3-kinase regulatory subunit 2)
- PEX2 (peroxisomal biogenesis factor 2)
- SCN2A (sodium voltage-gated channel alpha subunit 2)
- STIL (STIL centriolar assembly protein)
- CDKL5 (cyclin dependent kinase like 5)
- STXBP1 (syntaxin binding protein 1)
- TAF13 (TATA-box binding protein associated factor 13)
- LAGE3 (L antigen family member 3)
- STX7 (syntaxin 7)
- CASK (calcium/calmodulin dependent serine protein kinase)
- DCHS1 (dachsous cadherin-related 1)
- PIGQ (phosphatidylinositol glycan anchor biosynthesis class Q)
- LARGE1 (LARGE xylosyl- and glucuronyltransferase 1)
- COPB2 (coat protein complex I subunit beta 2)
- ADGRG1 (adhesion G protein-coupled receptor G1)
- ZNHIT3 (zinc finger HIT-type containing 3)
- SNAP29 (synaptosome associated protein 29)
- ADAMTS3 (ADAM metallopeptidase with thrombospondin type 1 motif 3)
- CEP135 (centrosomal protein 135)
- FIG4 (FIG4 phosphoinositide 5-phosphatase)
- KIF14 (kinesin family member 14)
- KATNB1 (katanin regulatory subunit B1)
- LAMC3 (laminin subunit gamma 3)
- RXYLT1 (ribitol xylosyltransferase 1)
- POMT1 (protein O-mannosyltransferase 1)
- WDR4 (WDR4 tRNA N7-guanosine methyltransferase non-catalytic subunit)
- B4GAT1 (beta-1,4-glucuronyltransferase 1)
- CIT (citron rho-interacting serine/threonine kinase)
- PNKP (polynucleotide kinase 3'-phosphatase)
- RAB3GAP1 (RAB3 GTPase activating protein catalytic subunit 1)
- RAB18 (RAB18, member RAS oncogene family)
- CEP152 (centrosomal protein 152)
- ANKLE2 (ankyrin repeat and LEM domain containing 2)
- BICD2 (BICD cargo adaptor 2)
- NCAPD3 (non-SMC condensin II complex subunit D3)
- MACF1 (microtubule actin crosslinking factor 1)
- ATP6V0A2 (ATPase H+ transporting V0 subunit a2)
- RAB3GAP2 (RAB3 GTPase activating non-catalytic protein subunit 2)
- RTTN (rotatin)
- KIFBP (kinesin family binding protein)
- PHGDH (phosphoglycerate dehydrogenase)
- DIMT1 (DIM1 rRNA methyltransferase and ribosome maturation factor)
- PYCR2 (pyrroline-5-carboxylate reductase 2)
- POMT2 (protein O-mannosyltransferase 2)
- PSAT1 (phosphoserine aminotransferase 1)
- NSDHL (NAD(P) dependent 3-beta-hydroxysteroid dehydrogenase NSDHL)
- TPRKB (TP53RK binding protein)
- PIGP (phosphatidylinositol glycan anchor biosynthesis class P)
- RMND1 (required for meiotic nuclear division 1 homolog)
- TRAPPC14 (trafficking protein particle complex subunit 14)
- POMGNT1 (protein O-linked mannose N-acetylglucosaminyltransferase 1 (beta 1,2-))
- OSGEP (O-sialoglycoprotein endopeptidase)
- VAC14 (VAC14 component of PIKFYVE complex)
- CCDC88A (coiled-coil and HOOK domain protein 88A)
- NUP133 (nucleoporin 133)
- CDK5RAP2 (CDK5 regulatory subunit associated protein 2)
- CPAP (centrosome assembly and centriole elongation protein)
- KNL1 (kinetochore scaffold 1)
- NUP107 (nucleoporin 107)
- ARHGAP31 (Rho GTPase activating protein 31)
- FKRP (fukutin related protein)
- TCTN1 (tectonic family member 1)
- FAT4 (FAT atypical cadherin 4)
- MCPH1 (microcephalin 1)
- SLC25A22 (solute carrier family 25 member 22)
- TCTN2 (tectonic family member 2)
- CEP63 (centrosomal protein 63)
- TRIM8 (tripartite motif containing 8)
- ISCA1 (iron-sulfur cluster assembly 1)
- POMK (protein O-mannose kinase)
- MFSD2A (MFSD2 lysolipid transporter A, lysophospholipid)
- POMGNT2 (protein O-linked mannose N-acetylglucosaminyltransferase 2 (beta 1,4-))
- WDR73 (WD repeat domain 73)
- TUBGCP6 (tubulin gamma complex component 6)
- TP53RK (TP53 regulating kinase)
- TBC1D20 (TBC1 domain family member 20)
- CCBE1 (collagen and calcium binding EGF domains 1)
- B3GALNT2 (beta-1,3-N-acetylgalactosaminyltransferase 2)
- SIK1 (salt inducible kinase 1)
- SASS6 (SAS-6 centriolar assembly protein)
- ASPM (assembly factor for spindle microtubules)
- CRPPA (CDP-L-ribitol pyrophosphorylase A)
- RNU4ATAC (RNA, U4atac small nuclear)
- OCLN (occludin)

Score below 0.1, mostly text-mined (5):
DLST KIF5C RELN TUBB2A TBR1

Disease: Pachygyria
UMLS: C0266483
